16533764-Table4
Homo sapiens, Harmonizome dataset GeneSigDB Published Gene Signatures

Study: PMID:16533764
Link: http://genesigdb.org/genesigdb/signaturedetail.jsp?signatureId=16533764-Table4
Set type: PubMedID
Association: gene-PubMedID associations by PubMedID of publication reporting gene signature
Measurement: association by data aggregation

Genes (14):
- BMP4 (bone morphogenetic protein 4)
- BMP8A (bone morphogenetic protein 8a)
- BMPR2 (bone morphogenetic protein receptor type 2)
- CDH11 (cadherin 11)
- COL1A2 (collagen type I alpha 2 chain)
- IGFBP3 (insulin like growth factor binding protein 3)
- MMP1 (matrix metallopeptidase 1)
- MMP2 (matrix metallopeptidase 2)
- PLAT (plasminogen activator, tissue type)
- RUNX2 (RUNX family transcription factor 2)
- SFRP2 (secreted frizzled related protein 2)
- SPP1 (secreted phosphoprotein 1)
- TNFRSF11B (TNF receptor superfamily member 11b)
- WIF1 (Wnt inhibitory factor 1)
